Organism: Homo sapiens
Source: Harmonizome dataset Reactome Pathways 2014
Set type: pathway

Genes (121):
- ABCC5 (ATP binding cassette subfamily C member 5)
- ACAN (aggrecan)
- AGRN (agrin)
- ARSB (arylsulfatase B)
- B3GALT6 (beta-1,3-galactosyltransferase 6)
- B3GAT1 (beta-1,3-glucuronyltransferase 1)
- B3GAT2 (beta-1,3-glucuronyltransferase 2)
- B3GAT3 (beta-1,3-glucuronyltransferase 3)
- B3GNT1
- B3GNT2 (UDP-GlcNAc:betaGal beta-1,3-N-acetylglucosaminyltransferase 2)
- B3GNT3 (UDP-GlcNAc:betaGal beta-1,3-N-acetylglucosaminyltransferase 3)
- B3GNT4 (UDP-GlcNAc:betaGal beta-1,3-N-acetylglucosaminyltransferase 4)
- B3GNT7 (UDP-GlcNAc:betaGal beta-1,3-N-acetylglucosaminyltransferase 7)
- B4GALT1 (beta-1,4-galactosyltransferase 1)
- B4GALT2 (beta-1,4-galactosyltransferase 2)
- B4GALT3 (beta-1,4-galactosyltransferase 3)
- B4GALT4 (beta-1,4-galactosyltransferase 4)
- B4GALT5 (beta-1,4-galactosyltransferase 5)
- B4GALT6 (beta-1,4-galactosyltransferase 6)
- B4GALT7 (beta-1,4-galactosyltransferase 7)
- BCAN (brevican)
- BGN (biglycan)
- CD44 (CD44 molecule (IN blood group))
- CHP1 (calcineurin like EF-hand protein 1)
- CHPF (chondroitin polymerizing factor)
- CHPF2 (chondroitin polymerizing factor 2)
- CHST1 (carbohydrate sulfotransferase 1)
- CHST11 (carbohydrate sulfotransferase 11)
- CHST12 (carbohydrate sulfotransferase 12)
- CHST13 (carbohydrate sulfotransferase 13)
- CHST14 (carbohydrate sulfotransferase 14)
- CHST15 (carbohydrate sulfotransferase 15)
- CHST2 (carbohydrate sulfotransferase 2)
- CHST3 (carbohydrate sulfotransferase 3)
- CHST5 (carbohydrate sulfotransferase 5)
- CHST6 (carbohydrate sulfotransferase 6)
- CHST7 (carbohydrate sulfotransferase 7)
- CHST9 (carbohydrate sulfotransferase 9)
- CHSY1 (chondroitin sulfate synthase 1)
- CHSY3 (chondroitin sulfate synthase 3)
- CSGALNACT1 (chondroitin sulfate N-acetylgalactosaminyltransferase 1)
- CSGALNACT2 (chondroitin sulfate N-acetylgalactosaminyltransferase 2)
- CSPG4 (chondroitin sulfate proteoglycan 4)
- CSPG5 (chondroitin sulfate proteoglycan 5)
- DCN (decorin)
- DSE (dermatan sulfate epimerase)
- DSEL (dermatan sulfate epimerase like)
- EXT1 (exostosin glycosyltransferase 1)
- EXT2 (exostosin glycosyltransferase 2)
- FMOD (fibromodulin)
- GLB1 (galactosidase beta 1)
- GLB1L (galactosidase beta 1 like)
- GLCE (glucuronic acid epimerase)
- GNS (glucosamine (N-acetyl)-6-sulfatase)
- GPC1 (glypican 1)
- GPC2 (glypican 2)
- GPC3 (glypican 3)
- GPC4 (glypican 4)
- GPC5 (glypican 5)
- GPC6 (glypican 6)
- GUSB (glucuronidase beta)
- GXYLT1 (glucoside xylosyltransferase 1)
- GXYLT2 (glucoside xylosyltransferase 2)
- HAS1 (hyaluronan synthase 1)
- HAS2 (hyaluronan synthase 2)
- HAS3 (hyaluronan synthase 3)
- HEXA (hexosaminidase subunit alpha)
- HEXB (hexosaminidase subunit beta)
- HMMR (hyaluronan mediated motility receptor)
- HPSE (heparanase)
- HPSE2 (heparanase 2 (inactive))
- HS2ST1 (heparan sulfate 2-O-sulfotransferase 1)
- HS3ST1 (heparan sulfate-glucosamine 3-sulfotransferase 1)
- HS3ST2 (heparan sulfate-glucosamine 3-sulfotransferase 2)
- HS3ST3A1 (heparan sulfate-glucosamine 3-sulfotransferase 3A1)
- HS3ST3B1 (heparan sulfate-glucosamine 3-sulfotransferase 3B1)
- HS3ST4 (heparan sulfate-glucosamine 3-sulfotransferase 4)
- HS3ST5 (heparan sulfate-glucosamine 3-sulfotransferase 5)
- HS3ST6 (heparan sulfate-glucosamine 3-sulfotransferase 6)
- HS6ST1 (heparan sulfate 6-O-sulfotransferase 1)
- HS6ST2 (heparan sulfate 6-O-sulfotransferase 2)
- HS6ST3 (heparan sulfate 6-O-sulfotransferase 3)
- HSPG2 (heparan sulfate proteoglycan 2)
- HYAL1 (hyaluronidase 1)
- HYAL2 (hyaluronidase 2)
- HYAL3 (hyaluronidase 3)
- IDS (iduronate 2-sulfatase)
- IDUA (alpha-L-iduronidase)
- KERA (keratocan)
- LUM (lumican)
- LYVE1 (lymphatic vessel endothelial hyaluronan receptor 1)
- NAGLU (N-acetyl-alpha-glucosaminidase)
- NCAN (neurocan)
- NDST1 (N-deacetylase and N-sulfotransferase 1)
- NDST2 (N-deacetylase and N-sulfotransferase 2)
- NDST3 (N-deacetylase and N-sulfotransferase 3)
- NDST4 (N-deacetylase and N-sulfotransferase 4)
- OGN (osteoglycin)
- OMD (osteomodulin)
- PAPSS1 (3'-phosphoadenosine 5'-phosphosulfate synthase 1)
- PAPSS2 (3'-phosphoadenosine 5'-phosphosulfate synthase 2)
- PRELP (proline and arginine rich end leucine rich repeat protein)
- SDC1 (syndecan 1)
- SDC2 (syndecan 2)
- SDC3 (syndecan 3)
- SDC4 (syndecan 4)
- SGSH (N-sulfoglucosamine sulfohydrolase)
- SLC26A1 (solute carrier family 26 member 1)
- SLC26A2 (solute carrier family 26 member 2)
- SLC35B2 (solute carrier family 35 member B2)
- SLC35B3 (solute carrier family 35 member B3)
- SLC35D2 (solute carrier family 35 member D2)
- SLC9A1 (solute carrier family 9 member A1)
- ST3GAL1 (ST3 beta-galactoside alpha-2,3-sialyltransferase 1)
- ST3GAL2 (ST3 beta-galactoside alpha-2,3-sialyltransferase 2)
- ST3GAL3 (ST3 beta-galactoside alpha-2,3-sialyltransferase 3)
- ST3GAL4 (ST3 beta-galactoside alpha-2,3-sialyltransferase 4)
- ST3GAL6 (ST3 beta-galactoside alpha-2,3-sialyltransferase 6)
- STAB2 (stabilin 2)
- UST (uronyl 2-sulfotransferase)
- VCAN (versican)

Gene list: Mucopolysaccharidoses
